GO term: positive regulation of myeloid dendritic cell cytokine production
Species: Sus scrofa
Database: Gene Ontology annotations
Description: Any process that activates or increases the frequency, rate, or extent of myeloid dendritic cell cytokine production.
Identifier: GO:0002735
Synonyms: up regulation of myeloid dendritic cell cytokine production; up-regulation of myeloid dendritic cell cytokine production; upregulation of myeloid dendritic cell cytokine production
Parent terms: is a positive regulation of dendritic cell cytokine production; is a regulation of myeloid dendritic cell cytokine production; is a positive regulation of myeloid leukocyte mediated immunity; is a positive regulation of myeloid leukocyte cytokine production involved in immune response
Regulates: positively regulates myeloid dendritic cell cytokine production
Aspect: biological process
Evidence codes: IEA electronic annotation; ISS sequence or structural similarity

Genes annotated directly (2):
- RIGI (RNA sensor RIG-I): involved in, IEA; ISS
- DDX21 (DExD-box helicase 21): involved in, IEA
